GO term: telomerase holoenzyme complex
Species: Mus musculus
Database: Gene Ontology annotations
Description: Telomerase is a ribonucleoprotein enzyme complex, with a minimal catalytic core composed of a catalytic reverse transcriptase subunit and an RNA subunit that provides the template for telomeric DNA addition. In vivo, the holoenzyme complex often contains additional subunits.
Identifier: GO:0005697
Parent terms: is a nuclear protein-containing complex; is a catalytic complex; is a ribonucleoprotein complex
Child terms with annotated genes: telomerase catalytic core complex (2); box H/ACA telomerase RNP complex (4)
Aspect: cellular component
Evidence codes: IBA biological aspect of ancestor; IDA direct assay; IEA electronic annotation; ISO sequence orthology; ISS sequence or structural similarity; NAS non-traceable author statement

Genes annotated directly (14):
- Smg6 (SMG6 nonsense mediated mRNA decay factor): part of, IBA
- Wrap53 (WD repeat containing, antisense to Trp53): part of, ISS; IEA; ISO
- Nvl (nuclear VCP-like): part of, ISS; IEA; ISO
- Smg5 (SMG5 nonsense mediated mRNA decay factor): part of, IBA
- Tep1 (telomerase associated protein 1): part of, IDA PMID:9020079; IBA; ISO; IEA
- Tert (telomerase reverse transcriptase): part of, NAS PMID:20351177; ISS; IEA; ISO
- Acd (adrenocortical dysplasia): part of, IEA
- Snrpe (small nuclear ribonucleoprotein E): part of, ISO
- Smg7 (SMG7 nonsense mediated mRNA decay factor): part of, IBA
- Gar1 (GAR1 ribonucleoprotein): part of, NAS PMID:20351177; ISS; IEA; ISO
- Nop10 (NOP10 ribonucleoprotein): part of, NAS PMID:20351177; ISS; IEA; ISO
- Hnrnpc (heterogeneous nuclear ribonucleoprotein C): part of, ISO
- Nhp2 (NHP2 ribonucleoprotein): part of, NAS PMID:20351177; ISS; IEA; ISO
- Dkc1 (dyskeratosis congenita 1, dyskerin): part of, NAS PMID:20351177; ISS; IEA; ISO

Genes annotated directly: part of, IEA; ISO (7):
Ptges3, Snrpb, Nat10, Gnl3l, Snrpd3, Lsm11, Hnrnpu

Further genes annotated to more specific terms (1):
Terc
